pattern specification process
Danio rerio, FishEnrichr library Phenotype GeneRIF

Set type: genes linked to the term through PubMed papers that mention both

Genes (14):
fgf24, nog1, etsrp, fgfrl1a, fsta, fgfrl1b, foxc1b, pou5f3, fgf3, chrd, hand2, nanog, nkx3-2, foxc1a
